# nup155

Organism: Homo sapiens
Source: Harmonizome dataset GeneRIF Biological Term Annotations
Set type: biological term
Association: gene-biological term associations from literature-supported statements describing functions of genes
Measurement: association by literature curation

nucleoporin 155kDa. Nucleoporins are proteins that play an important role in the assembly and functioning of the nuclear pore complex (NPC) which regulates the movement of macromolecules across the nuclear envelope (NE). The protein encoded by this gene plays a role in the fusion of NE vesicles and formation of the double membrane NE. The protein may also be involved in cardiac physiology and may be associated with the pathogenesis of atrial fibrillation. Alternative splicing results in multiple transcript variants of this gene. A pseudogene associated with this gene is located on chromosome 6. [provided by RefSeq, May 2013] (NCBI Entrez Gene Database, 9631)

Genes (2):
- NUP155 (nucleoporin 155)
- POM121 (POM121 transmembrane nucleoporin)
